Organism: Caenorhabditis elegans
Source: Alliance of Genome Resources curated wild-type expression

Genes expressed here (4):
- lim-4 (LIM/homeobox protein lim-4): (Nematoda Life Stage, in situ reporter) PMID:16168406
- ten-1 (EGF-like domain-containing protein;Teneurin-1;Tox-GHH domain-containing protein): (Nematoda Life Stage, in situ reporter) PMID:15936327
- elt-6 (Transcription factor elt-6): (Nematoda Life Stage, in situ reporter) PMID:11532911
- egl-18 (Putative transcription factor egl-18): (Nematoda Life Stage, in situ reporter) PMID:11532911

Structure: ABpraaappa
embryonic cell
Identifier: WBbt:0006483
Parent terms: is a embryonic cell
